# outer dense fiber

Organism: Canis lupus familiaris
Source: Gene Ontology annotations
Aspect: cellular component
Evidence codes: IBA biological aspect of ancestor; IEA electronic annotation

A supramolecular fiber found in the flagella of mammalian sperm that surrounds the nine microtubule doublets. These dense fibers are stiff and noncontractile. In human, they consist of about 10 major and at least 15 minor proteins, where all major proteins are ODF1, ODF2 or ODF2-related proteins.

Genes annotated directly (3):
- CIMAP1A (ciliary microtubule associated protein 1A): is active in, IBA | located in, IEA
- ODF1 (outer dense fiber of sperm tails 1): located in, IEA
- TMEM232 (transmembrane protein 232): is active in, IBA

Identifier: GO:0001520
Synonyms: outer dense fibre
Parent terms: is a polymeric cytoskeletal fiber; part of sperm flagellum
